Organism: Mus musculus
Source: miEAA, miRWalk GO mature

microRNAs (4):
- mmu-miR-106b-5p
- mmu-miR-17-5p
- mmu-miR-20a-5p
- mmu-miR-758-3p

microRNA set: GO0060688 regulation of morphogenesis of a branching structure
